# plasma membrane bounded cell projection organization

Organism: Bos taurus
Source: Gene Ontology annotations
Aspect: biological process
Further genes annotated only to more specific terms: 617
Evidence codes: IEA electronic annotation

A process that is carried out at the cellular level which results in the assembly, arrangement of constituent parts, or disassembly of a plasma membrane bounded prolongation or process extending from a cell, e.g. a cilium or axon.

Genes annotated directly: involved in, IEA (5):
- MICALL1 (MICAL like 1)
- ATXN10 (ataxin 10)
- LAMA5 (laminin subunit alpha 5)
- FAT4 (FAT atypical cadherin 4)
- CELSR2 (cadherin EGF LAG seven-pass G-type receptor 2)

Identifier: GO:0120036
Parent terms: is a cell projection organization
Child terms with annotated genes: neuron projection development (311); pseudopodium organization (2); ruffle organization (11); microvillus organization (4); cilium organization (271); lamellipodium organization (18); neuron projection organization (17); plasma membrane bounded cell projection assembly (275)
